Organism: Homo sapiens
Source: Enrichr library Rare Diseases AutoRIF ARCHS4 Predictions
Set type: genes associated with a disease
Resource: https://amp.pharm.mssm.edu/geneshot/

Genes (200):
A1CF, A2M, ABCB4, ABCC2, ABCC6, ABCG5, ABCG8, ACOX2, ACSM5, ACSS3, ADH1B, ADH6, AFM, AGT, AGXT, AHSG, ALB, ALDH4A1, AMBP, ANG, ANGPTL2, ANGPTL7, ANGPTL8, AOX1, APOA2,
APOA5, APOB, APOC1, APOC2, APOC4-APOC2, APOH, APOM, ARSL, ASGR1, ASGR2, BHMT2, BPIFB2, C1QB, C1R, C1S, C2, C2orf72, C3, C4A, C4B, C4BPA, C4B_2, C5, C8A, C8B,
CD63, CD81, CFB, CFH, CFI, CHAD, COL10A1, COL27A1, CP, CPB2, CRLF1, CRYAA, CYB5R3, DCN, DMP1, DPP4, DPYS, DUSP9, EFEMP2, EMILIN1, EPHX1, F10, F11, F2, F5,
F7, FABP1, FAM20C, FBLN2, FGA, FGB, FGFR4, FGG, FGL1, FILIP1L, FKBP10, FMO5, FTCD, G6PC1, GCKR, GJB1, GPC3, H6PD, HGD, HGFAC, HLF, HNF4A, HNMT, HP, HPD,
HPN, HPR, HSD17B6, HSD3B7, HTRA1, HYAL1, IBSP, IGFBP1, INHBC, ISLR, ITGB5, ITIH1, ITIH2, ITIH3, ITIH4, KNG1, LAMB2, LAPTM4A, LRP1, MAT1A, MATN3, MBL2, MEPE, MFAP4, MLXIPL,
MRGPRF, MST1, MST1P2, MXRA8, NAGLU, NID1, NOMO1, NOMO2, NOTUM, NR0B2, NR1H4, NR1I2, OAF, OMD, ORM1, ORM2, PAH, PCK2, PCOLCE, PDGFRB, PDIA5, PLG, PLOD1, POR, PPIB,
PROC, PRODH2, PROS1, PXDC1, RAB17, RARRES2, RBP4, RNF128, RP11-903H12.5, RRBP1, SAA4, SEC16B, SELENOP, SEMA4G, SEPHS2, SERPINA1, SERPINA11, SERPINA3, SERPINA4, SERPINA5, SERPINA7, SERPINC1, SERPIND1, SERPINF1, SERPINF2,
SERPING1, SFRP4, SLC13A5, SLC17A9, SLC22A7, SLC2A2, SLC38A3, SLC39A14, SLC39A7, SLCO2B1, SMLR1, SNTB1, SOAT2, STEAP3, TF, TM4SF5, TMEM119, TMEM37, TNS3, TST, TWIST2, UGT2B10, UGT2B27P, UGT2B7, VTN

Gene set: Hypercementosis
